Organism: Sus scrofa
Source: Gene Ontology annotations
Aspect: biological process
Evidence codes: IBA biological aspect of ancestor; IEA electronic annotation

Genes annotated directly (2):
- GPHRA (golgi pH regulator A): involved in, IBA
- TPCN2 (two pore segment channel 2): involved in, IEA

Further genes annotated to more specific terms (20):
- ATP6V0A2 (ATPase H+ transporting V0 subunit a2)
- CLN3 (CLN3 lysosomal/endosomal transmembrane protein, battenin)
- VMA12 (vacuolar ATPase assembly factor VMA12)
- RAB20 (RAB20, member RAS oncogene family)
- LAMP1 (lysosomal associated membrane protein 1)
- VMA22 (vacuolar ATPase assembly factor VMA22)
- CLN5
- PPT1 (palmitoyl-protein thioesterase 1)
- LAMP2 (lysosomal associated membrane protein 2)
- ATP6V1H (ATPase H+ transporting V1 subunit H)
- SNAPIN (SNAP associated protein)
- ATP6V0D2 (ATPase H+ transporting V0 subunit d2)
- ATP6V0D1 (ATPase H+ transporting V0 subunit d1)
- ATP6AP2 (ATPase H+ transporting accessory protein 2)
- ATP6V1B2 (ATPase H+ transporting V1 subunit B2)
- RAB38 (RAB38, member RAS oncogene family)
- CLN6 (CLN6 transmembrane ER protein)
- TCIRG1 (T cell immune regulator 1, ATPase H+ transporting V0 subunit a3)
- SLC4A7 (solute carrier family 4 member 7)
- RAB39A (RAB39A, member RAS oncogene family)

GO term: intracellular pH reduction
Any process that reduces the internal pH of a cell, corresponding to an increase in hydrogen ion concentration.
Identifier: GO:0051452
Synonyms: cell pH reduction; cellular acidification; reduction of cellular pH; reduction of pH in cell
Parent terms: is a regulation of intracellular pH
Child terms with annotated genes: vacuolar acidification (16); phagosome acidification (4)
